carbohydrate metabolic disorder
Rattus norvegicus, Alliance of Genome Resources disease annotations

An inherited metabolic disorder that affect the catabolism and anabolism of carbohydrates.

Identifier: DOID:2978
Synonyms: carbohydrate metabolism, inborn error; carbohydrate metabolism, inborn errors; disorder of carbohydrate transport and metabolism; inborn carbohydrate metabolism disorder; inborn errors of carbohydrate metabolism
Parent terms: is a inherited metabolic disorder
Child terms with annotated genes: PHGDH deficiency (1); glycogen metabolism disorder (32); Ogden syndrome (4); glycerol kinase deficiency (3); congenital disorder of deglycosylation (2); isolated glycolic aciduria (1); pentosuria (1); D-glyceric aciduria (1); congenital sucrase-isomaltase deficiency (1); congenital lactase deficiency (1); lactose intolerance (1); mucopolysaccharidosis (19); fucosidosis (1); glucosephosphate dehydrogenase deficiency (5); primary hyperoxaluria (3); glycoproteinosis (10); pyruvate decarboxylase deficiency (11); pyruvate carboxylase deficiency disease (1); glucose metabolism disease (1199); fructose-1,6-bisphosphatase deficiency (1); congenital disorder of glycosylation (69); multiple carboxylase deficiency (2); Fructose Metabolism, Inborn Errors (3); Pyruvate Metabolism, Inborn Errors (35); Mannosidase Deficiency Diseases (2); galactosemia (7)
Further genes annotated only to more specific terms: 1361
Evidence codes: IEA electronic annotation

Associated genes (8):
- Taldo1 (transaldolase 1): implicated via orthology, IEA based on TALDO1 (Hsa), tald-1 (Cel)
- Tpi1l1 (triosephosphate isomerase 1 like 1): implicated via orthology, IEA based on TPI1 (Hsa)
- Tpi1 (triosephosphate isomerase 1): implicated via orthology, IEA based on TPI1 (Hsa)
- Tpi1l2 (triosephosphate isomerase 1 like 2): implicated via orthology, IEA based on TPI1 (Hsa)
- Mgat2 (alpha-1,6-mannosyl-glycoprotein 2-beta-N-acetylglucosaminyltransferase): implicated via orthology, IEA based on gly-20 (Cel)
- Mpi (mannose phosphate isomerase): implicated via orthology, IEA based on MPI (Hsa)
- Oxct1 (3-oxoacid CoA transferase 1): marker via orthology, IEA based on OXCT1 (Hsa)
- Acat1 (acetyl-CoA acetyltransferase 1): implicated via orthology, IEA based on ACAT1 (Hsa)
